Organism: Mus musculus
Source: miEAA, NPInter mature

microRNAs (2):
mmu-miR-137-3p, mmu-miR-802-5p

microRNA set: Msi1
